# Tissue expression cluster 70: Non-specific - Protein processing

Organism: Homo sapiens
Source: Human Protein Atlas

Genes (417):
PLPP6 SERP1 CINP TMEM129 SARS1 LRRC61 CFC1 TRMT2A B4GALT7 COPG1 PRELID1 PALM3 SLC39A14 RPS26 TRIM50 STK16 AEN PPP2R2D ANGPTL4 ENKD1 CMTM8 IGFBP2 SND1 PDF ERRFI1
HYOU1 PSEN2 TMEM276 LRPAP1 ZNG1C SEC61A1 ABHD11 NHLRC3 AMT FKBP2 BCS1L ENSG00000283149 YIF1A RUSF1 DDTL GNMT EXOSC1 CLPTM1L GALNT2 TPRA1 SCGN TMEM203 ZSWIM8 ALG12 ZNF704
SELENON HM13 TM9SF1 SRPRA GET4 H4C11 CERS4 TMEM223 MPV17L CNPY2 WDR13 PSD4 BNIP3 SPG11 AUP1 HID1 HEYL ZNF780A SDF4 OS9 SHC2 TXNRD2 SLC30A7 TLE1 WDR45
DPM3 ATG101 TSTD1 COQ8B CISD3 MANF XKR8 ASPSCR1 TCIRG1 B4GALT3 KDELR1 GOLGA8B ERP29 ARRDC1 HERPUD1 KLF15 STX5 PCDHB11 FBXW8 CYB561D2 EDF1 TMEM187 RAB4A FAM174C SREBF1
P3H4 BRAT1 SEC61G ALG5 HDAC6 SDK1 FBXL8 FOXA3 HEMK1 ECI1 YIPF3 PGPEP1 TP53I13 MSRB1 SDF2L1 AZGP1 MAEA OGFOD3 MSTO1 SLC25A1 ARSA ZMAT1 RPS27L QPCTL DNAJC30
CCS TMEM120A SMUG1 JMJD4 LMF2 ONECUT1 FGFRL1 SESN2 PCDHGB3 MT2A MRPL53 IFNAR1 AGAP9 ZFPM1 COMTD1 METTL23 CHID1 POLD2 FCSK SEC61B PREB CDK2AP2 EDEM2 EBNA1BP2 MT1E
MAGIX CCDC149 CFC1B DPM2 ARCN1 PARD6A TMEM175 TUBGCP2 TMEM214 ABCC8 TMED1 MRPS2 DDOST ENSG00000256514 SLC25A25 WDR25 NUBP2 TMEM150A AHCY PHGDH ZNF706 CDK5RAP3 SPR NBPF11 GMPPB
KIAA0319L ELL2 ATF6 MYDGF FTL LENG9 TBC1D24 ZNG1F OSTC PMPCA MYMX NAA60 CALR NBPF8 WDR83OS THEM6 SYVN1 PDIA5 GOLGA8N JAGN1 ENSG00000259132 TMEM179B GCK DNAJC1 RARRES2
TBC1D30 SARS2 IFRD2 SEC11C GADD45B KCNJ8 LAMTOR2 TRABD PVR DDRGK1 CDC42EP4 TRIM27 GATM ENTR1 DPAGT1 RPF2 MPND PCDHB13 DECR2 C1orf53 MCRIP2 FAM3A THAP3 LMAN2 MT1M
VIPR2 SEM1 SURF1 SRXN1 SHB DCAF11 SDSL NAGLU C2CD4A AP3D1 SIK2 FOXA2 SLC26A1 PPIB ZKSCAN1 ARFGEF3 LETMD1 GFUS NOPCHAP1 SLC39A7 PABPC1L DPP7 ZNF444 SMCO4 SYBU
TMED9 PEX6 PHF23 DYNC2I2 PDIA4 SLC2A10 MMAB COPB2 PANO1 CHPF LRRC59 ACP2 PIGL SLC33A2 NAXE ZDHHC16 HACL2 RASD1 UFC1 CHCHD5 SIGIRR BCKDHA SGSM3 CCDC163 DNAJB11
NAXD RFNG CYB561 SLC35B2 TMEM258 SMPD1 SPATA2L NR2F6 RFT1 PMM2 SSR2 PCGF6 TMEM115 TMEM198 SKIC2 FURIN TTC19 PLXNA2 GRB10 VAV2 PGAP3 CIB1 TRMU PPP1R10 JTB
ZNF513 CACFD1 LSS ARPIN-AP3S2 SLC12A7 HSCB GPAA1 C19orf73 ECE2 ADAMTS17 TUT1 GCAT HOOK2 NRTN CLDN6 DHRSX CHPF2 PSKH1 SERPINB6 JMJD8 CCKBR SLC38A10 SURF4 AKR7A2 SIL1
SCYL1 TNFRSF12A PRRC1 PLIN5 DNAJB12 ADAMTSL2 SELENOO ALG13 WDR81 FPGS MTERF2 NPAS2 BCKDK C8orf82 MTFMT HDDC3 SEC16A RPH3AL NOMO2 FAM162A SLC35H1 GPRC5C CDK10 GCNT2 GATA4
NT5C3B NHERF2 RHBDD3 GORASP2 MTUS1 SLC25A6 NIT1 TMUB1 NUDT18 IRF7 COASY CRELD2 METTL1 LMF1 FADD CHLSN MEN1 CDC42EP1 GADD45G MCAT AAMP HYI QTRT1 BRSK2 DERL2
MT1X AARS1 COG3 ENSG00000144785 GUSB IFNLR1 ZNF837 SCLY ABCB8 DNASE2 ARFGAP3 TMEM39A ARFIP2 ACADL INSR NEK8 KDF1 MPV17L2 H2BC12 PGM3 MROH1 CUTA MTG1 MRPL54 OCEL1
ASCL5 TP53INP1 TPRN SEC31A ASNS MRPS26 KCTD14 NUDT16L1 ATAD3C COQ4 ALG3 TRPV1 GMPPA RBIS MANBA KRTCAP2 DPH7
